Organism: Homo sapiens
Source: Enrichr library BioPlex 2017
Set type: proteins that physically interact with the named protein or belong to its complex
Resource: http://bioplex.hms.harvard.edu/

Genes (34):
AMBRA1, CHD8, DDA1, FAM90A1, HDAC3, JMJD4, KAT14, KDM3B, KRABD3, LIMD1, LONRF3, LRIF1, MGA, MIOS, POLR3K, PRMT2IP, RFPL4A, SALL2, SATB2, SIMC1, TAB1, TAB2, TRIM24, TRMT1, YEATS2,
ZBTB10, ZKSCAN1, ZMYM6, ZNF195, ZNF302, ZNF324, ZNF446, ZNF784, ZZZ3

Gene set: RFPL4B
